microRNA set: NAD+- protein-cysteine ADP-ribosyltransferase activity (GO:0140803)
Species: Homo sapiens
Database: miEAA, GO Annotations indirect mature

microRNAs (19):
- hsa-miR-1276
- hsa-miR-142-3p
- hsa-miR-203b-5p
- hsa-miR-221-3p
- hsa-miR-222-3p
- hsa-miR-26b-5p
- hsa-miR-3121-3p
- hsa-miR-4311
- hsa-miR-4680-5p
- hsa-miR-4799-5p
- hsa-miR-520f-5p
- hsa-miR-552-5p
- hsa-miR-5692a
- hsa-miR-583
- hsa-miR-6718-5p
- hsa-miR-6780a-3p
- hsa-miR-6881-3p
- hsa-miR-7111-3p
- hsa-miR-769-5p
